Organism: Danio rerio
Source: Alliance of Genome Resources curated wild-type expression
Aspect: zebrafish anatomy

Genes expressed here (1):
- robo3 (roundabout, axon guidance receptor, homolog 3 (Drosophila)): (Hatching:Long-pec, immunohistochemistry) PMID:19496826

Structure: hindbrain commissure
CNS white matter that crosses the midline within the hindbrain.
Identifier: ZFA:0001692
Parent terms: is a white matter; part of hindbrain
